SLC66A1 (Homo sapiens): relations recorded in MSigDB transcription factor motif sets

SLC66A1 has its expression controlled by NRF1; REPIN1; SP1; SREBF1.